3'-flap-structured DNA binding
Mus musculus, Gene Ontology annotations

Binding to a 3'-flap structure in DNA. A DNA flap structure is one in which a single-stranded 3'-end of DNA or RNA protrudes from a double-stranded DNA molecule.

Identifier: GO:0070337
Parent terms: is a flap-structured DNA binding
Aspect: molecular function
Evidence codes: IEA electronic annotation; ISO sequence orthology

Genes annotated directly (1):
- Wrn (Werner syndrome RecQ like helicase): enables, IEA; ISO
